neurodevelopmental disorder with involuntary movements
Rattus norvegicus, Alliance of Genome Resources disease annotations

A movement disease characterized by delayed psychomotor development and infantile or childhood onset of hyperkinetic involuntary movements, including chorea and athetosis that has material basis in heterozygous mutation of the GNAO1 gene on chromosome 16q13.

Identifier: DOID:0112276
Synonyms: NEDIM
Parent terms: is a autosomal dominant disease; is a movement disease; is a Neurodevelopmental Disorders
Evidence codes: IEA electronic annotation

Associated genes (1):
- Gnao1 (G protein subunit alpha o1): implicated via orthology, IEA based on GNAO1 (Hsa), Gnao1 (Mmu)
